# fetal alcohol syndrome

Organism: Homo sapiens
Source: Harmonizome dataset GAD Gene-Disease Associations
Set type: disease
Association: gene-disease associations curated from genetic association studies
Measurement: genetic association by data aggregation from genome-wide association and other genetic association studies

A fetal alcohol spectrum disorder that results in severe mental and physical defects which can develop in a child when the mother drinks alcohol during pregnancy. The presenting features include craniofacial dysmorphology (microcephaly, smooth philtrum, thin upper lip, small eye openings), pre- and postnatal growth deficiency, and central nervous system dysfunction. (Human Disease Ontology, DOID_0050665)

Genes (1):
ADH1B
